# TOBRAMYCIN

Organism: Homo sapiens
Source: Probes & Drugs

Targets (5):
- CASR (calcium sensing receptor)
- TAS2R20 (taste 2 receptor member 20): agonist; biochemical pActivity 4.29
- REV: biochemical pActivity 5.39
- HPSE (heparanase): cellular pActivity 6.05
- GAA (alpha glucosidase): biochemical pActivity 4.95
